PMC10363146-41598 2023 38681 MOESM1 ESM.pdf-454-FOSL2 FOSL2
Homo sapiens, Enrichr library Rummagene transcription factors

Study: PMC10363146
Set type: gene sets mined from supplementary tables of open-access papers
Resource: https://rummagene.com/

Genes (25):
ADPRH, ARHGEF2, ARPC1B, B3GNT5, E2F1, ENTPD2, FOXO3, GFRA3, GPR173, HJURP, LAMA5, LARGE1, PRRT2, RBMX, RCVRN, REM1, SF3B4, SH3GL1, SPRED1, TBL2, THSD1, TP53RK, VASH1, VWA1, ZBTB32
